# ZCCHC11

Organism: Homo sapiens
Source: Enrichr library Enrichr Submissions TF-Gene Coocurrence
Set type: genes that most often occur with a transcription factor in gene lists submitted by users
Resource: http://amp.pharm.mssm.edu/Enrichr

Genes (299):
HOOK2, MACF1, MED13, SPTBN1, MSI2, RBM25, AHNAK, ARID1A, MED13L, EFNA2, PDS5A, CPEB4, TRIP12, ATRX, PCM1, RFX7, TIA1, CHD1, BBX, RAPGEF6, BCLAF1, HNRNPU, MARCKS, ZFHX3, MATR3,
ITPR2, CHD9, HNRNPA2B1, SMCHD1, MLLT3, TNRC6B, SRSF11, MDM4, BTG2, ERBIN, TCF4, WNK1, KAT6A, BHLHE40, OGA, MGA, MYC, SMC3, CHD6, MYO9A, DDIT4, SETD2, RSF1, PHIP, RALGPS2,
VIM, RABGAP1L, PHF21A, CHD7, ZMYM2, ARHGAP12, ZEB2, SLC4A7, ADNP, UBR5, CELSR1, CTDSP2, PKN1, SMC4, TLE4, NRIP1, NOTCH2, PIK3R1, MRTFA, VCAN, SYNE2, CD2AP, KAT6B, KMT2E, SPAG9,
PKN2, BPTF, CCND2, CIRBP, FRYL, BRWD1, SFPQ, ZEB1, TXNIP, IRF2BP2, PRRC2C, PRKACB, KIF1B, FNDC3A, RB1CC1, AFF1, REV3L, RICTOR, SOS1, NR3C1, SLC38A2, UTRN, RTN4, JMJD1C, ZFP36L2,
RORA, CNTRL, NFAT5, CBLB, NSD3, AURKB, SERBP1, SMG1, AKAP9, VPS13D, ARID4B, ARHGEF12, STRBP, LUC7L3, HHAT, ROCK1, ATP2B1, PNISR, PUM2, PIK3C2A, PXDN, ROCK2, SF3B1, USP34, PABPC1,
FNBP4, CCDC88A, FOS, MTF2, GOLGA4, HNRNPD, ANKRD11, HIF1A, SMARCA2, SP3, SCAF11, KLF6, KMT2C, KMT2A, HIPK2, KTN1, PSIP1, ARID4A, MEF2C, SLTM, IVNS1ABP, DDX3X, NIN, PRP4K, TRAF3,
PPP1R12A, BAZ2B, POGZ, DDX5, AKAP13, BIRC6, CLTC, HOOK3, NFIA, CPSF6, CD44, DLC1, ANKRD17, EGR1, CEP350, LRIG1, ATXN2, NASP, RERE, CHD2, HELZ, MKI67, ZBTB20, EIF4G3, PDS5B,
BTG1, HERC1, ARID5B, HECA, NIPBL, RIF1, ETS1, AHCTF1, DEK, NCOA3, TPR, COLEC11, ASH1L, NF1, CNN3, MBNL1, ITGA6, POLR1G, KLHL24, NFIB, DHX15, MYCBP2, DDR2, ARRDC3, TET2,
HNRNPH1, DPYSL2, MAN2A1, WDR26, PTBP2, POU2F1, TRIO, ZFP36L1, FLNB, ZNF292, AGO2, MAP3K1, RBM39, RANBP2, CREBBP, CDK13, OTUD4, JAK1, SRCAP, PHF3, ENAH, ITM2C, PICALM, PRKCSH, PRNP,
PITRM1, TNPO1, TOP2B, HNRNPDL, EP300, TNIK, FOXO1, ZNF638, NKTR, KDM3A, ZMYM4, ZMYND8, SRRM2, DENND4A, FOXP1, ATM, JUN, CCNL1, LCOR, ABLIM1, TOP1, SPEN, AFF4, WSB1, PDCD4,
DST, ARID2, TCF12, FOXO3, PHC3, EPRS1, ANKRD12, XPO1, ID3, NCOR1, IL6ST, DMTF1, PIGU, PUM1, USP24, ZFC3H1, LPP, ARID1B, ZMIZ1, OGT, ARHGAP21, TNRC6A, KDM5B, GSE1, SGK1,
CNOT6L, PDPK1, XRN1, VPS13C, RBM26, PBX1, ATF7IP, FLNA, FUBP1, ABCA1, CDC42BPA, TTC3, CELF2, NLRP6, TRIM33, JARID2, CEP170, ARHGAP5, ADD3, ITPR1, SON, DDX6, HOOK1, SATB1
